Relations of Homo sapiens NEUROD6 in curated interaction databases, through Pathway Commons

NEUROD6 interacts with CDKN1C (BioGRID) [PMID 19590511]; DISC1 (IntAct) [PMID 31413325]; DSCR9 (IntAct) [PMID 35914814]; HMGB1 (HPRD) [PMID 11748221]; KTN1 (IntAct/BioGRID) [PMID 30021884]; RANGAP1 (IntAct/BioGRID) [PMID 30021884]; TNIK (IntAct) [PMID 31413325].